Relations of Homo sapiens SLC6A11 in curated interaction databases, through Pathway Commons

SLC6A11 interacts with CD81 (IntAct) [PMID 32900848].